# negative regulation of potassium ion export across plasma membrane

Organism: Gallus gallus
Source: Gene Ontology annotations
Aspect: biological process
Evidence codes: IEA electronic annotation

Any process that stops, prevents or reduces the frequency, rate or extent of potassium ion export across the plasma membrane.

Genes annotated directly (3):
- NEDD4 (NEDD4 E3 ubiquitin protein ligase): involved in, IEA
- KCNE5 (potassium voltage-gated channel subfamily E regulatory subunit 5): involved in, IEA
- KCNH2 (potassium voltage-gated channel subfamily H member 2): involved in, IEA

Identifier: GO:1903765
Synonyms: down regulation of potassium ion export across plasma membrane; down-regulation of potassium ion export across plasma membrane; downregulation of potassium ion export across plasma membrane; inhibition of potassium ion export across plasma membrane
Parent terms: is a negative regulation of potassium ion transmembrane transport; is a regulation of potassium ion export across plasma membrane
Regulates: negatively regulates potassium ion export across plasma membrane
